ATF4 (activating transcription factor 4)
Homo sapiens, TransmiR v3, ChIP-seq

Level 1: binding at a predicted promoter (370):
hsa-let-7a-1, hsa-let-7d, hsa-let-7f-1, hsa-mir-10393, hsa-mir-10395, hsa-mir-10396a, hsa-mir-10397, hsa-mir-10399, hsa-mir-10401, hsa-mir-10526, hsa-mir-10a, hsa-mir-11401, hsa-mir-1184-1, hsa-mir-1184-2, hsa-mir-1200, hsa-mir-12115, hsa-mir-12119, hsa-mir-12120, hsa-mir-12122, hsa-mir-12124, hsa-mir-12127, hsa-mir-12130, hsa-mir-12136, hsa-mir-1234, hsa-mir-1249,
hsa-mir-1256, hsa-mir-125b-1, hsa-mir-126, hsa-mir-1260b, hsa-mir-1270, hsa-mir-1271, hsa-mir-128-2, hsa-mir-1284, hsa-mir-1286, hsa-mir-1288, hsa-mir-1289-1, hsa-mir-1296, hsa-mir-1302-10, hsa-mir-1302-2, hsa-mir-1302-3, hsa-mir-1302-9, hsa-mir-1303, hsa-mir-1307, hsa-mir-138-2, hsa-mir-141, hsa-mir-146b, hsa-mir-148b, hsa-mir-149, hsa-mir-151a, hsa-mir-153-2,
hsa-mir-1537, hsa-mir-1538, hsa-mir-17, hsa-mir-1843, hsa-mir-18a, hsa-mir-190a, hsa-mir-1913, hsa-mir-1915, hsa-mir-197, hsa-mir-1976, hsa-mir-19a, hsa-mir-19b-1, hsa-mir-200a, hsa-mir-200b, hsa-mir-200c, hsa-mir-20a, hsa-mir-211, hsa-mir-2110, hsa-mir-218-1, hsa-mir-219a-1, hsa-mir-22, hsa-mir-2355, hsa-mir-23c, hsa-mir-26a-2, hsa-mir-28,
hsa-mir-29b-2, hsa-mir-29c, hsa-mir-30b, hsa-mir-30d, hsa-mir-3122, hsa-mir-3136, hsa-mir-3143, hsa-mir-3145, hsa-mir-3149, hsa-mir-3152, hsa-mir-3153, hsa-mir-3155a, hsa-mir-3156-1, hsa-mir-3159, hsa-mir-3160-1, hsa-mir-3161, hsa-mir-3166, hsa-mir-3178, hsa-mir-3179-1, hsa-mir-3179-4, hsa-mir-3180-2, hsa-mir-3184, hsa-mir-3185, hsa-mir-3188, hsa-mir-3189,
hsa-mir-3190, hsa-mir-3193, hsa-mir-3194, hsa-mir-3198-2, hsa-mir-32, hsa-mir-320b-2, hsa-mir-330, hsa-mir-339, hsa-mir-342, hsa-mir-3529, hsa-mir-3609, hsa-mir-3610, hsa-mir-3616, hsa-mir-3617, hsa-mir-3619, hsa-mir-3620, hsa-mir-3622a, hsa-mir-3648-1, hsa-mir-3648-2, hsa-mir-3649, hsa-mir-3652, hsa-mir-3658, hsa-mir-3666, hsa-mir-3675, hsa-mir-3678,
hsa-mir-3686, hsa-mir-371b, hsa-mir-378i, hsa-mir-3913-1, hsa-mir-3913-2, hsa-mir-3918, hsa-mir-3921, hsa-mir-3925, hsa-mir-3926-1, hsa-mir-3926-2, hsa-mir-3927, hsa-mir-3928, hsa-mir-3929, hsa-mir-3943, hsa-mir-3945, hsa-mir-3975, hsa-mir-424, hsa-mir-4251, hsa-mir-4256, hsa-mir-4257, hsa-mir-4265, hsa-mir-4269, hsa-mir-4276, hsa-mir-4278, hsa-mir-4285,
hsa-mir-429, hsa-mir-4310, hsa-mir-4312, hsa-mir-4326, hsa-mir-4420, hsa-mir-4424, hsa-mir-4432, hsa-mir-4437, hsa-mir-4439, hsa-mir-4444-1, hsa-mir-4452, hsa-mir-4457, hsa-mir-4466, hsa-mir-4468, hsa-mir-4469, hsa-mir-4471, hsa-mir-4472-2, hsa-mir-4473, hsa-mir-4474, hsa-mir-4477a, hsa-mir-4479, hsa-mir-4480, hsa-mir-4493, hsa-mir-4496, hsa-mir-4497,
hsa-mir-4505, hsa-mir-4506, hsa-mir-4507, hsa-mir-4508, hsa-mir-4514, hsa-mir-4515, hsa-mir-4516, hsa-mir-4519, hsa-mir-4521, hsa-mir-4522, hsa-mir-4526, hsa-mir-4530, hsa-mir-4537, hsa-mir-4538, hsa-mir-4539, hsa-mir-4645, hsa-mir-4649, hsa-mir-4650-1, hsa-mir-4653, hsa-mir-4654, hsa-mir-4659b, hsa-mir-4660, hsa-mir-4665, hsa-mir-4669, hsa-mir-4671,
hsa-mir-4672, hsa-mir-4674, hsa-mir-4676, hsa-mir-4678, hsa-mir-4680, hsa-mir-4681, hsa-mir-4690, hsa-mir-4696, hsa-mir-4706, hsa-mir-4708, hsa-mir-4710, hsa-mir-4718, hsa-mir-4726, hsa-mir-4734, hsa-mir-4736, hsa-mir-4737, hsa-mir-4746, hsa-mir-4748, hsa-mir-4750, hsa-mir-4760, hsa-mir-4761, hsa-mir-4762, hsa-mir-4767, hsa-mir-4772, hsa-mir-4787,
hsa-mir-4793, hsa-mir-4794, hsa-mir-4796, hsa-mir-4799, hsa-mir-4800, hsa-mir-4802, hsa-mir-486-1, hsa-mir-492, hsa-mir-5003, hsa-mir-503, hsa-mir-505, hsa-mir-5087, hsa-mir-5186, hsa-mir-5187, hsa-mir-5188, hsa-mir-5190, hsa-mir-5195, hsa-mir-5196, hsa-mir-5197, hsa-mir-548ae-1, hsa-mir-548am, hsa-mir-548aq, hsa-mir-548ax, hsa-mir-548bb, hsa-mir-548d-2,
hsa-mir-548e, hsa-mir-548f-3, hsa-mir-548h-2, hsa-mir-548j, hsa-mir-548q, hsa-mir-548t, hsa-mir-548z, hsa-mir-554, hsa-mir-556, hsa-mir-5584, hsa-mir-5589, hsa-mir-564, hsa-mir-567, hsa-mir-568, hsa-mir-5682, hsa-mir-5683, hsa-mir-5684, hsa-mir-5689, hsa-mir-5692c-2, hsa-mir-5693, hsa-mir-5696, hsa-mir-5698, hsa-mir-5702, hsa-mir-5705, hsa-mir-5787,
hsa-mir-582, hsa-mir-595, hsa-mir-597, hsa-mir-598, hsa-mir-6069, hsa-mir-6073, hsa-mir-6076, hsa-mir-6077, hsa-mir-6080, hsa-mir-6086, hsa-mir-6089-1, hsa-mir-6090, hsa-mir-6124, hsa-mir-6127, hsa-mir-615, hsa-mir-617, hsa-mir-618, hsa-mir-624, hsa-mir-633, hsa-mir-638, hsa-mir-639, hsa-mir-640, hsa-mir-644a, hsa-mir-646, hsa-mir-649,
hsa-mir-6501, hsa-mir-6503, hsa-mir-6505, hsa-mir-6508, hsa-mir-6511a-2, hsa-mir-6516, hsa-mir-6529, hsa-mir-664a, hsa-mir-6722, hsa-mir-6724-1, hsa-mir-6724-3, hsa-mir-6730, hsa-mir-6731, hsa-mir-6734, hsa-mir-6736, hsa-mir-6737, hsa-mir-6738, hsa-mir-6751, hsa-mir-6754, hsa-mir-6764, hsa-mir-6769b, hsa-mir-6770-2, hsa-mir-6771, hsa-mir-6772, hsa-mir-6780b,
hsa-mir-6786, hsa-mir-6793, hsa-mir-6794, hsa-mir-6796, hsa-mir-6797, hsa-mir-6842, hsa-mir-6843, hsa-mir-6847, hsa-mir-6859-2, hsa-mir-6872, hsa-mir-6886, hsa-mir-7-1, hsa-mir-7-3, hsa-mir-7109, hsa-mir-711, hsa-mir-7112, hsa-mir-7151, hsa-mir-7153, hsa-mir-718, hsa-mir-759, hsa-mir-761, hsa-mir-7706, hsa-mir-7845, hsa-mir-7846, hsa-mir-7848,
hsa-mir-7849, hsa-mir-7852, hsa-mir-7855, hsa-mir-7973-1, hsa-mir-7973-2, hsa-mir-8055, hsa-mir-8057, hsa-mir-8075, hsa-mir-8083, hsa-mir-8084, hsa-mir-8086, hsa-mir-8089, hsa-mir-922, hsa-mir-92a-1, hsa-mir-942, hsa-mir-944, hsa-mir-9898, hsa-mir-9902-1, hsa-mir-9902-2, hsa-mir-9986

Level 2: binding at a promoter supported by high-throughput data (341):
hsa-let-7a-2, hsa-let-7a-3, hsa-let-7b, hsa-let-7g, hsa-let-7i, hsa-mir-100, hsa-mir-101-2, hsa-mir-103a-2, hsa-mir-107, hsa-mir-1183, hsa-mir-1226, hsa-mir-1229, hsa-mir-1236, hsa-mir-1238, hsa-mir-1243, hsa-mir-1248, hsa-mir-1254-1, hsa-mir-1266, hsa-mir-1273c, hsa-mir-1276, hsa-mir-1278, hsa-mir-128-1, hsa-mir-1281, hsa-mir-129-1, hsa-mir-1291,
hsa-mir-1292, hsa-mir-1294, hsa-mir-1302-11, hsa-mir-1302-4, hsa-mir-1306, hsa-mir-130b, hsa-mir-140, hsa-mir-1469, hsa-mir-146a, hsa-mir-1539, hsa-mir-155, hsa-mir-15a, hsa-mir-16-1, hsa-mir-181a-2, hsa-mir-181b-2, hsa-mir-1825, hsa-mir-188, hsa-mir-1908, hsa-mir-1909, hsa-mir-191, hsa-mir-1914, hsa-mir-194-1, hsa-mir-21, hsa-mir-210, hsa-mir-215,
hsa-mir-223, hsa-mir-2467, hsa-mir-26b, hsa-mir-2861, hsa-mir-2909, hsa-mir-29a, hsa-mir-29b-1, hsa-mir-301b, hsa-mir-30c-1, hsa-mir-30e, hsa-mir-3115, hsa-mir-3121, hsa-mir-3127, hsa-mir-3128, hsa-mir-3130-2, hsa-mir-3134, hsa-mir-3137, hsa-mir-3138, hsa-mir-3140, hsa-mir-3142, hsa-mir-3146, hsa-mir-3150a, hsa-mir-3156-2, hsa-mir-3157, hsa-mir-3173,
hsa-mir-3175, hsa-mir-3177, hsa-mir-320a, hsa-mir-33a, hsa-mir-33b, hsa-mir-340, hsa-mir-3605, hsa-mir-3611, hsa-mir-3613, hsa-mir-3614, hsa-mir-3618, hsa-mir-362, hsa-mir-3651, hsa-mir-3657, hsa-mir-3662, hsa-mir-3664, hsa-mir-3677, hsa-mir-3680-1, hsa-mir-3680-2, hsa-mir-3684, hsa-mir-3690-1, hsa-mir-3917, hsa-mir-3939, hsa-mir-3944, hsa-mir-3960,
hsa-mir-3973, hsa-mir-423, hsa-mir-425, hsa-mir-4292, hsa-mir-4295, hsa-mir-4306, hsa-mir-4308, hsa-mir-4315-1, hsa-mir-4315-2, hsa-mir-4422, hsa-mir-4440, hsa-mir-4441, hsa-mir-4448, hsa-mir-4449, hsa-mir-4451, hsa-mir-4453, hsa-mir-4459, hsa-mir-4467, hsa-mir-4482, hsa-mir-4485, hsa-mir-4498, hsa-mir-4500, hsa-mir-4511, hsa-mir-4512, hsa-mir-4517,
hsa-mir-4518, hsa-mir-4523, hsa-mir-4632, hsa-mir-4633, hsa-mir-4639, hsa-mir-4641, hsa-mir-4646, hsa-mir-4647, hsa-mir-4648, hsa-mir-4651, hsa-mir-4655, hsa-mir-4657, hsa-mir-4659a, hsa-mir-4663, hsa-mir-4668, hsa-mir-4673, hsa-mir-4685, hsa-mir-4688, hsa-mir-4707, hsa-mir-4720, hsa-mir-4722, hsa-mir-4723, hsa-mir-4727, hsa-mir-4735, hsa-mir-4741,
hsa-mir-4742, hsa-mir-4744, hsa-mir-4745, hsa-mir-4747, hsa-mir-4749, hsa-mir-4751, hsa-mir-4755, hsa-mir-4763, hsa-mir-4771-2, hsa-mir-4774, hsa-mir-4775, hsa-mir-4779, hsa-mir-4781, hsa-mir-4782, hsa-mir-4797, hsa-mir-4803, hsa-mir-4804, hsa-mir-484, hsa-mir-499a, hsa-mir-5000, hsa-mir-5001, hsa-mir-5006, hsa-mir-5008, hsa-mir-5009, hsa-mir-500a,
hsa-mir-500b, hsa-mir-501, hsa-mir-502, hsa-mir-5088, hsa-mir-5089, hsa-mir-5090, hsa-mir-5091, hsa-mir-5094, hsa-mir-5096, hsa-mir-5194, hsa-mir-532, hsa-mir-544b, hsa-mir-548aa-2, hsa-mir-548ac, hsa-mir-548al, hsa-mir-548ao, hsa-mir-548ar, hsa-mir-548aw, hsa-mir-548c, hsa-mir-548d-1, hsa-mir-548s, hsa-mir-550a-2, hsa-mir-553, hsa-mir-555, hsa-mir-5579,
hsa-mir-558, hsa-mir-5581, hsa-mir-5582, hsa-mir-5585, hsa-mir-562, hsa-mir-5687, hsa-mir-569, hsa-mir-5690, hsa-mir-5695, hsa-mir-5697, hsa-mir-581, hsa-mir-586, hsa-mir-588, hsa-mir-589, hsa-mir-590, hsa-mir-591, hsa-mir-601, hsa-mir-6070, hsa-mir-6079, hsa-mir-6125, hsa-mir-613, hsa-mir-6132, hsa-mir-614, hsa-mir-616, hsa-mir-621,
hsa-mir-623, hsa-mir-628, hsa-mir-630, hsa-mir-632, hsa-mir-634, hsa-mir-635, hsa-mir-636, hsa-mir-641, hsa-mir-643, hsa-mir-647, hsa-mir-648, hsa-mir-6502, hsa-mir-6506, hsa-mir-6509, hsa-mir-6512, hsa-mir-6514, hsa-mir-6515, hsa-mir-660, hsa-mir-671, hsa-mir-6718, hsa-mir-6719, hsa-mir-6726, hsa-mir-6728, hsa-mir-6732, hsa-mir-6735,
hsa-mir-6739, hsa-mir-6740, hsa-mir-6741, hsa-mir-6743, hsa-mir-6745, hsa-mir-6748, hsa-mir-6749, hsa-mir-6750, hsa-mir-6755, hsa-mir-6758, hsa-mir-6759, hsa-mir-6761, hsa-mir-6766, hsa-mir-6768, hsa-mir-6769a, hsa-mir-6775, hsa-mir-6776, hsa-mir-6777, hsa-mir-6779, hsa-mir-6780a, hsa-mir-6783, hsa-mir-6785, hsa-mir-6791, hsa-mir-6802, hsa-mir-6803,
hsa-mir-6804, hsa-mir-6807, hsa-mir-6808, hsa-mir-6812, hsa-mir-6816, hsa-mir-6819, hsa-mir-6824, hsa-mir-6825, hsa-mir-6826, hsa-mir-6831, hsa-mir-6832, hsa-mir-6834, hsa-mir-6835, hsa-mir-6836, hsa-mir-6840, hsa-mir-6844, hsa-mir-6846, hsa-mir-6848, hsa-mir-6849, hsa-mir-6852, hsa-mir-6853, hsa-mir-6856, hsa-mir-6857, hsa-mir-6859-1, hsa-mir-6859-3,
hsa-mir-6862-1, hsa-mir-6862-2, hsa-mir-6864, hsa-mir-6865, hsa-mir-6866, hsa-mir-6873, hsa-mir-6874, hsa-mir-6875, hsa-mir-6877, hsa-mir-6878, hsa-mir-6879, hsa-mir-6881, hsa-mir-6882, hsa-mir-6883, hsa-mir-6889, hsa-mir-6890, hsa-mir-6894, hsa-mir-6895, hsa-mir-708, hsa-mir-7106, hsa-mir-7107, hsa-mir-7110, hsa-mir-7111, hsa-mir-7150, hsa-mir-7157,
hsa-mir-7161, hsa-mir-744, hsa-mir-760, hsa-mir-762, hsa-mir-7705, hsa-mir-7850, hsa-mir-7856, hsa-mir-7974, hsa-mir-7976, hsa-mir-8064, hsa-mir-8072, hsa-mir-8082, hsa-mir-92b, hsa-mir-939, hsa-mir-940, hsa-mir-943
